Organism: Mus musculus
Source: DIANA-TarBase v9

Targets supported by HITS-CLIP (1):
- Tln1 (talin 1)

microRNA: mmu-miR-713
